# Rnf152

Organism: Mus musculus
Source: miEAA, miRTarBase mature

microRNAs (17):
mmu-miR-3074-2-3p, mmu-miR-669c-5p, mmu-miR-329-3p, mmu-miR-377-3p, mmu-miR-669o-5p, mmu-miR-129-5p, mmu-miR-185-5p, mmu-miR-466i-3p, mmu-miR-3072-3p, mmu-miR-466o-3p, mmu-miR-3473a, mmu-miR-3078-5p, mmu-miR-466h-3p, mmu-miR-466m-3p, mmu-miR-466f-3p, mmu-miR-362-3p, mmu-miR-882
